Organism: Xenopus tropicalis
Source: Gene Ontology annotations
Aspect: biological process
Evidence codes: ISS sequence or structural similarity

Genes annotated directly (2):
- fbxo31 (F-box protein 31): acts upstream of or within, ISS
- wac (WW domain containing adaptor with coiled-coil): acts upstream of or within, ISS

GO term: mitotic G1 DNA damage checkpoint signaling
A signal transduction process that contributes to a mitotic cell cycle G1/S transition DNA damage checkpoint.
Identifier: GO:0031571
Synonyms: intracellular signal transduction involved in G1 DNA damage checkpoint; intracellular signal transduction involved in G1/S DNA damage checkpoint; intracellular signal transduction pathway involved in G1 DNA damage checkpoint; intracellular signal transduction pathway involved in G1/S DNA damage checkpoint; intracellular signaling cascade involved in G1 DNA damage checkpoint; intracellular signaling cascade involved in G1/S DNA damage checkpoint
Parent terms: is a mitotic DNA damage checkpoint signaling; is a mitotic G1/S transition checkpoint signaling
